# SIRT3 (sirtuin 3)

Organism: Homo sapiens
Source: TransmiR v3, ChIP-seq

Level 1: binding at a predicted promoter (1):
hsa-mir-4485
